ETK-1
Homo sapiens, Harmonizome dataset COSMIC Cell Line Gene Mutation Profiles

Set type: cell line
Association: gene-cell line associations by mutation of gene in cell line
Measurement: gene mutation by data aggregation

Genes (617):
CHFR, RASAL2, TMEM171, PCDH18, HLA-B, CEP350, MOV10, TCERG1L, ANLN, AKR1C1, MMP9, ACOT7, AMN, MUCL3, SYCP1, ZNF454, CNTFR, MYSM1, LONRF2, MAST4, STARD13, HIP1R, SLC6A20, AHCTF1, CCDC175,
OFD1, CRYBG3, PLEKHF1, TNC, FLNC, MYO18A, ADGRE2, SLC6A16, ZNF704, ASPM, OLFML3, METTL9, ANKDD1A, KCND2, BROX, CLCA4, PPP1R12B, F9, C1QTNF3, TECTA, AKR1C3, TSHR, CHAF1A, RAB3GAP2, ZNF17,
POLR3A, CTNNA2, FGFR1OP2, APRT, TSHZ3, TBCCD1, NOS1, RIBC1, ADGRA1, MYL10, HAUS6, CYP4A22, CHM, TSPYL5, TRIM33, OR8K3, MEGF6, PRB4, TARS2, SLC22A2, IL3, DLGAP3, SHPRH, CHPT1, OR6N2,
LRRC32, EIF5B, SACK1B, PHF14, KARS1, PCDHGB3, MAML3, IGF1R, GABBR1, SYNE2, GPC1, MRPL2, KCNA2, TTLL6, TIGD4, DRG1, RO60, HEATR1, EPB41L4A, GIGYF2, WDR73, HACD3, TMEM82, KATNIP, KDM5A,
NFU1, SHANK1, LMLN, DUSP16, MYO10, DST, ZNF804A, SAXO1, OTOG, EPX, HPS5, CD27, SCAF11, KIF1B, TBL3, DNAJB12, DPF3, ANKRD17, IGSF10, DUOX2, SPEF1, CMTM1, LRRC31, NACA, NXT2,
DLST, PHF6, CHD9, CTSD, GLI3, CA3, F2, CEP250, PSD, OR6P1, GLB1L2, MAG, DHX36, EXPH5, BCL2L10, ZNF93, MMP27, DSP, APBA1, PRKCE, ECE1, RASSF4, ZFC3H1, ZNF737, TTN,
LRP2, FBXO16, SEMA6D, USP37, TCHH, QSER1, NKAIN2, NDNF, FADS6, BAHCC1, PKD1L3, PDCD11, DEFB115, OR4A5, SRRT, ZIC3, ACY1, SDF4, TNN, MAST2, RGS12, MGAM, OTUD4P1, CLCN2, MGAT5B,
FLG, XPO6, ADI1, LOXHD1, LRRC8A, ZRANB3, FOXI2, ACTR1A, CREB3L3, SLC4A1, PSMB10, DPP6, NR0B1, SORCS1, TP53, MSI1, SCN10A, TKFC, MRFAP1, GCC2, BCAP29, DFFA, ABCB6, CAMTA1, TF,
ITGA8, CFAP65, SLC1A6, USP2, TAS2R46, TUBE1, GPR26, NUP188, MAPK3, SFXN2, ZNF729, NCOR2, MORN1, CABS1, DOCK10, TFAP2D, NOTCH4, SYNE1, LDAF1, KCNA10, WNT16, NT5C3B, ATP6AP1, MYO1B, KLHDC4,
DNAJC13, KIAA1549, PURB, HEATR5B, CDK19, CDH13, SP9, NUP54, OR4M1, DVL1, DNAAF3, ZC3H12C, ITPR3, GSDMD, USP40, MUC6, RANBP3, NSL1, CHRND, ANO7, THSD7A, SCN5A, COL13A1, ITGAX, SGK2,
RBM5, PLXNC1, RNF144A, MAP7D3, KMT2D, ATN1, ZKSCAN8, HS1BP3, CMTR1, HLA-C, ECT2, KRT78, MAP1B, CDCP2, DDX55, CYTH2, NEB, TMEM216, DET1, DCHS2, MST1R, OR51V1, LPIN2, SH2D1A, SMAD9,
SLC7A2, CDYL, ZNF507, KIAA1671, C2CD5, NLRP5, CLASP1, PKD1, CSNK1G1, PDGFA, HERC2, XPO5, ZMYM4, SMC1B, GPATCH4, TRPM7, A2ML1, ANKFY1, SRPRB, NBPF10, SH3RF3, USP43, APAF1, ZNF676, KIAA1217,
BFSP2, RTL9, ANGPTL7, TSGA10, PIK3C2B, VPS33A, SLC4A9, MUC4, PCSK6, ZBBX, RWDD2A, SLC46A2, MAP3K12, KRT86, TCF20, WDFY4, CDKL5, ADPRH, FER, PCNT, ZFYVE27, VAT1, SYTL3, ANAPC16, CDH17,
ZNF813, CYP21A2, EPPK1, MX2, SPATS2L, ZNF519, CNGB1, MKRN3, ABHD14A, MDN1, PDCD2, DICER1, ASTN1, MRPS30, ABCF1, ZNF625, SCARA5, TAF1D, SLC2A12, MYH2, TNK2, PIK3C3, IDH2, ZNF804B, TMEM63B,
KLHL2, TRPC6, GBP3, EPHA7, OR5K4, KRTAP5-7, DCST2, CBX2, MRI1, AQR, LAMA1, PPEF2, LSM2, NCKAP5, TOGARAM1, DOCK7, IQCE, MROH2A, TACC2, MYF6, TCF7L2, HYAL3, GABRA5, C8A, MAGEA12,
RAG2, AKAP6, OR7C2, GUCY1A1, DNAH1, PIK3C2A, NIBAN2, RPL14, COQ8A, CD33, GPX7, RAVER2, UPP2, PCDHB11, PCDH15, DTX3L, DBH, SLC19A1, ZNF91, ALDH1L1, ZNF257, CA5A, MSMO1, EXOC6, FNDC1,
TPR, SRSF11, CHD8, TBC1D9, SHOX2, FDFT1, GOLIM4, TIRAP, DMBT1, LIPA, HOXA3, COL24A1, GEMIN4, KCNH1, SEPTIN7, SP110, HCK, MLEC, KCNH4, FMNL2, RGS19, CDK17, TUBB7P, ANO1, BAZ1A,
FLOT2, CUL9, ALG10B, CEP290, HYDIN, OR5AR1, POU5F1B, DMGDH, ADGRV1, DHRS4L2, VPS45, STRAP, SLC12A8, SETD2, CELA2A, SAP130, ZNF407, CDC16, ADGRF2P, PLCB2, ABI3BP, RIMBP2, FLT3, PYGO1, KIR3DL1,
PSMG3, SPTA1, ANO5, IFT25, MAGEB10, SKIC2, PCDHGC4, FGL2, CPZ, VGLL2, LGALS3BP, LONP2, SLC35F4, STK40, NCKAP1L, DYM, ADH6, OR13C9, AHNAK, CNOT2, OTOA, TNFRSF10B, TSPAN12, PEDS1-UBE2V1, AQP3,
ACSS3, CD248, PDCD1LG2, MYOCD, MUC12, DHX57, GNA11, SCRIB, KIAA0232, NFASC, AHNAK2, ISY1, HEATR4, EML3, MACF1, ASB15, GALNT7, IP6K3, ZSCAN29, PI4K2B, PSAP, PER1, TLN1, FKTN, ANKRD30B,
BRCA1, CPN2, SH3GLB2, PDK2, SLC17A8, PLEC, SIGLEC1, TAF6, CD4, ANGPT4, GJB2, KDM4C, JMJD1C, PRUNE2, ADAMTSL1, MRPS15, WNK2, CACNG3, GCNT2P1, TRIOBP, CHRD, GABRR2, PLCB1, DGKI, MYLK4,
MYO7B, ECHDC2, PAPPA2, USF3, ZNF764, ZNF165, EHHADH, SNED1, DBI, SAMD4B, ADAR, CPNE2, POFUT3, SRCAP, HSD17B2, UNC5A, ROR2, ASTN2, DNAH17, GGA1, VENTX, RYR2, ATAD5, SLIT2, HELZ,
SETD1A, CDC40, PRRC2A, MYH6, RNF31, ITGB4, TEX11, SLC28A1, OR5T1, FBXO36, SLC15A3, HECTD1, TAS2R14, ATG9B, TXNDC12, IMPA2, CCNB3, RGS1, SEC16A, CAPN15, ZSCAN30, UBE2V1, FILIP1, LLGL2, CHTF18,
MFN1, WDR3, R3HDM2, COPE, UBE2Q1, HOXB6, SLC23A3, OSGEPL1, GPR155, FYN, RPRD2, COBL, PCK1, ANKRD30A, LGI2, DMRT3, ELMO1, TEX14, DEFB112, IMPA1, NEK11, SRSF2, LAD1, NELL2, DISP2,
PLA2G4A, ADARB2, PHF12, DMXL2, ACOT2, AIFM1, SLC12A2, CBLN1, PNPLA7, H2BC13, KRTAP5-10, CCDC97, EXOC3L2, XIRP2, RPA2, ABCA13, RHOBTB2
